Progressive cavitating leukoencephalopathy
Homo sapiens, Orphanet rare diseases and associated genes

A rare leukodystrophy characterized by acute episodes of infancy/early childhood-onset neurological deficit (including ataxia, dysarthria and seizures) with irritability and opisthotonus followed either by steady deterioration or by alternating periods of rapid progression and prolonged periods of stability.

Identifier: ORPHA:139447
Parent terms: is a Leukodystrophy

Associated genes (1):
- NDUFV2 (NADH:ubiquinone oxidoreductase core subunit V2): disease-causing germline mutation(s), PMID:33811136
